microRNA: hsa-miR-299-5p
Species: Homo sapiens
Database: ENCORI (starBase), predicted sites supported by Argonaute CLIP-seq

Targets (957):
CDC50A, INPP5A, SLC8A1, BSDC1, BCAT1, NFAT5, SLC45A4, SERBP1, TRAK2, NCS1, HDAC4, GAS7, PGK1, CCDC88A, ESRRA, DICER1, PEA15, TAF5L, HIF1A, BMI1, PTGS2, GOLGB1, PCMT1, BLOC1S4, KBTBD6,
IST1, AC092143.1, ELN, MTUS1, RIC1, GNPNAT1, BTG1, CECR2, RHOU, ARL4D, CAVIN1, ABHD10, PRSS23, KPNA5, ZDBF2, SEMA6A, HSPA4L, NEMP1, MTMR9, PRELID3B, SEC63, UQCR11, PPM1F, STK35, TIAL1,
PLK2, PTP4A1, NR1D2, MAT2A, CBX3, AIDA, GOLPH3, SPRED1, CD36, ACSL1, TCERG1, TGOLN2, ZNF451, CMIP, EEIG1, GORASP2, PTPN23, H1-0, AQP4, MECOM, OXA1L, AC010132.3, IL2RB, CADM2, LONP2,
PPIC, CLNS1A, RTL6, PAPOLA, ADISSP, S1PR2, STMN4, UBE2T, ZNF587, UBE3B, EXOSC10, CCSER2, BMPR2, GNB4, FOXP4, SLC9D1, SRSF3, PHLDB2, RAB10, ABL2, SLC16A3, STAM, SEPTIN2, SPIB, ATPAF1,
DDX51, MAX, SETX, MOB3A, STAU1, PACC1, ERAP1, HACD3, TECPR2, FOXJ2, LAMP2, SELENOI, LPL, CCND2, CEP55, FAM91A1, PRR11, NUFIP2, AKAP13, NEDD4, CTU1, PHLPP2, PNRC2, KCTD12, MPHOSPH8,
SOCS6, RC3H1, GADD45A, PDIA5, ATXN10, CMTR2, SMC4, CCNYL1, NUP153, NAB1, KDR, TMEM161B, TRIM33, TNFRSF11B, OGA, PCDHGA6, ITGAV, MED14, GOT2, SLC20A1, PRP4K, MIEF2, RETREG2, ZBTB41, STK38,
CISD2, SIPA1L2, PGRMC2, TRAPPC10, WEE1, TEAD1, SNX6, TAB2, SHE, FOXG1, PCDHGB1, SMCR8, FLRT3, ALCAM, YAP1, DLD, TBL1XR1, RUNX3, BSN, HIPK3, PGAP1, WDR83OS, ABHD2, FAR1, DPY30,
PCDHGA12, LRRC1, ID3, RNF168, DPY19L1, ATP1B1, TBPL1, DST, MAPK1IP1L, PCDHGA1, ATP11C, GDE1, SYDE1, SREBF2, MAPK10, LTAP1, USP45, CEP350, TMED2, CSNK2A1, MAP1LC3B, TMX1, SEPTIN8, ING1, GNPTAB,
ARL8B, PCDHGB5, DPH3, NRGN, CAMSAP2, BTD, MRPL19, SORT1, CEMIP2, RNF41, PCDHGC3, SIRPA, SPTBN1, MARCKS, GTPBP4, PTGIS, TNRC6B, XBP1, NKTR, EIF1B, B4GAT1, HP1BP3, ELMO1, CCDC117, ATCAY,
ZBTB47, NIN, R3HCC1L, ZNF789, ZNF92, MAP1A, MED28, POLQ, GCLM, NAA50, SMAD5, SIRT2, VPS26A, CCDC92, DDAH1, RHOBTB3, RAB14, CHD9, DERL1, HOOK3, HMGN4, SDC4, KIAA0319L, EI24, UPF2,
NAV3, ERG28, CAND1, UBE2D3, HIP1, IGFBP3, KMT2A, SNF8, KDM1B, APPBP2, ZDHHC3, RSF1, FER, OSBPL11, USP9X, CASK, NRIP1, CAB39, SPIN1, RBAK, PSME3IP1, HIGD1A, CCNG2, KMT2C, AMMECR1L,
BAX, VCP, HBP1, ADD3, TPM3, WDR20, LDLR, SLC30A7, PDGFC, PSD3, RNF213, LRP6, ARGLU1, RIMOC1, NPLOC4, CHSY1, BUB1, CARD8, SV2A, ZRANB2, RIF1, S1PR1, INPP5F, GOLIM4, ZFX,
TENT5A, CARS1, ZBTB4, ADAM10, CD44, FUBP3, LIN9, PABIR2, KIF5C, ARL8A, PCDHGA8, PCDHGA7, GABRA1, SNIP1, CDC7, TFAM, SETD2, PTPN1, TMA7, ARHGAP5, ZSCAN9, FNBP1, METTL9, L2HGDH, LONRF1,
PLAGL2, HIPK1, ATXN1, PHYHIPL, PPP1R2, DLG3, ZNF652, TRIP11, EIF1, SHTN1, BUB3, RAPGEF2, VPS35, MTPN, CAD, TNRC6A, EIF1AD, RPL23, H2BC6, PCDHGA10, CALM1, LPGAT1, TULP4, CDCA4, SH3BP4,
ERBB3, WNK1, KLHL24, SIVA1, PCDHGC4, RBPJ, ABCA1, SIX4, MCL1, SNX2, KDM4A, VGLL3, SS18, NPM1, PCDHGA9, CDH11, MIB1, REST, ETV5, RAP2A, MYO1E, SAR1B, ZNF585A, MEX3D, CHMP2B,
TMTC2, MNT, ITGA6, SENP2, CREBRF, CALM3, VMA21, ATP2A2, TMEM59L, DESI2, HSBP1, EZR, NSL1, RETREG3, MACIR, WDR26, SMARCD2, TRIM8, PSMA2, MRPL57, TXN, ARIH1, CLIC4, ABI3BP, GALNT5,
RAB22A, ZBTB2, JDP2, CTDNEP1, KDM7A, ATL2, CREM, PDPR, BACE1, ABCE1, SCOC, AC009879.2, QKI, GREM1, EIF5, AKT3, NHLRC3, MIER1, AHI1, CCR7, H3-3B, STRN4, CSE1L, MIEF1, IDH3A,
AMOTL2, STX16, NCOA3, P4HA2, TPX2, KATNBL1, UNKL, USP40, EPDR1, RTN4, IGF2, AMOTL1, NANP, DCTN4, CD164, SH3BGRL2, PCDHGB2, MTDH, PPP1R3C, MGST1, FMNL3, CCNG1, SMG7, ATF6, NETO2,
ZC3H14, YY1, BTAF1, CDK6, TMBIM6, MARK2, FLT1, G2E3, TBC1D5, GPD2, RPL30, TMED5, MOSPD2, STYX, CCDC47, RAP2C, STARD7, ZNF106, MYO5A, OSER1, ZBTB39, GPATCH8, KLF3, SERPINE1, VPS13C,
ALG8, CPNE8, SMARCE1, MAPK8, KIF2C, KRR1, RFK, MLLT1, SLC16A6, ZNF805, SMURF2, PCDHGA3, NOL4L, YPEL5, MTR, ZKSCAN1, SLC7A2, PVR, WDFY3, MTMR2, TNPO1, FBXO28, NID1, NTN4, CRBN,
PRRC1, ASH1L, ESR1, ADGRL2, TMEM9B, GLUL, CEBPA, GNL3L, CDK17, SLC30A1, AGAP3, FHL2, RICTOR, ROCK1, FASN, ZNF292, MPZL2, SFT2D1, PROSER3, PCDHGA2, POU2F1, RBM12B, PLEKHA1, C21orf91, TNFAIP8,
SNTB2, CBLL1, POGZ, TBL1X, MED1, SUGP2, AC010422.8, GULP1, SEC23A, CAPN2, ZNF124, AKAP11, UHMK1, AVPI1, PCDHGC5, PCDHGB6, GAS2L1, LDHA, FBN2, RHOF, TOPBP1, NAV2, DERA, MEX3C, ACTN4,
SLC16A1, BRWD1, SOX9, RLIM, MEF2A, TENT4A, ARID3B, HEY1, PEX19, PLSCR1, ACOX1, ARL5B, CPEB2, NFKBIA, PUM2, RRS1, RALBP1, MAP4K4, IFT80, YOD1, SIAH1, SOD2, TDG, MAFG, DENND6A,
SLC39A14, PARP16, AK5, EWSR1, USP53, CHM, DHX35, PIM2, TNS1, RTF1, XIAP, MAP3K2, CUX1, ZFP36L2, NPEPPS, CMC4, ARFIP2, PLAG1, ANKRD27, CDC25B, CCDC137, YWHAZ, CHD1, ARPC4, ADIPOR2,
ARNT, SLC31A1, BAZ1A, A1CF, HMBS, MYEF2, POLE3, ZDHHC5, NID2, MAL2, PARP1, GTPBP2, CLCN5, TOLLIP, DTWD2, VPS37C, ACVR2B, NEO1, TBX3, GLYR1, SIK1, TWF1, STK40, IL6R, FKBP14,
RALGPS2, GNS, SKIC3, MAEA, HDLBP, MEGF10, RRBP1, CHMP3, COPS7B, PARP14, EEA1, EDA, UBE2E3, VANGL1, USP6NL, SSR1, TOP1, FN1, MACF1, KIAA1217, COPS8, NBR1, PPP2CB, LYPLA1, CA2,
VPS36, ZBTB10, KITLG, PXN, CDCA7, SLC39A1, HLCS, TIPARP, B3GNT2, ZNF689, DCP2, PCDHGB7, AL358472.7, FIGN, PCDHGA11, GALNT4, GAS1, BPNT2, MOSMO, SLC4A7, GATAD2B, HSD17B12, SOX5, FAM177A1, CS,
AFF1, THBS1, TBCK, SAE1, PLN, HEG1, FBXO38, CDH2, LPCAT1, ZCCHC9, RAVER1, UBE2N, GSKIP, PIP5K1C, KLHL42, STAG2, THUMPD3, MED13, DIAPH1, ZBTB21, CALU, U2SURP, RAD21, LIN7C, CCL22,
RPS5, UBA6, ATP2B4, TMEM181, GRB10, CYBRD1, LHFPL2, AKAP10, LRRC57, AC073508.2, PEG10, ZCCHC3, LEPROT, SLC25A1, LIMA1, NR4A2, GLI3, DPYSL3, DUSP3, NF1, PALM2AKAP2, SULF2, CNOT7, ULK2, CAV1,
AHDC1, ZNF529, DCAF7, ATG5, GGA2, THRB, AC132217.2, PROX1, ITSN1, PPP2R5C, OSBPL8, ORMDL1, TCF12, ZMYM5, RCOR1, TP53BP2, BNIP3L, SOX4, GRIN2D, RGMB, ZNF629, CTC1, RPS6KA3, COL12A1, RECK,
EMC2, MEGF9, AC011511.4, EIF5B, CYB5R3, MYO18A, SGK1, ETF1, DNAJB4, ANKRD52, ZBED4, HNRNPA3, SUPT16H, G3BP2, KPNA1, NDC1, YRDC, CAPZA2, PLXNA2, FKBP1A, HRH1, ROBO1, AHR, AHCY, BX470111.1,
LRATD2, AFF4, EMP1, KLF9, RDX, PTAR1, PCDHGB3, DBT, FAM241A, CACNA1D, RC3H2, PURB, RRP15, BCL7A, AL135905.2, CDKN1A, PDIK1L, NR4A1, CAP1, TTBK2, PAX6, APLP2, ADAMTSL1, EMC1, VEZF1,
AGPAT3, HDGFL3, TCF4, SNX13, HNRNPU, RSBN1, SOCS5, THUMPD1, PCDHGA5, BAZ2A, CEP97, TANC2, EIF4EBP2, GRB2, FAF2, GMFB, YWHAH, ZFHX3, EFCAB14, POC1B-GALNT4, RAB1A, GATAD1, SLC39A10, ASB1, TTLL7,
TM9SF2, TMX3, TMEM250, PPP1CB, PSEN1, DNASE1L1, ARL2BP, SHANK3, LCOR, PBX3, PHLPP1, SPRY4, PIN1, PPP6R3, STK4, RRM2, IGF2BP1, SH3KBP1, AZIN1, ZNF189, FNIP1, PPM1K, MMP16, APOLD1, ABHD17B,
FAM53C, RAP1A, ATP9A, SNX12, PDE5A, REXO2, ZNF107, PCDHGA4, SORBS3, CLOCK, ANOS1, HYCC1, PTPRF, REV3L, CMTM6, RRM2B, LDB2, DEK, SCAMP5, PERP, CALD1, PCMTD2, CFAP97, GNPTG, FAM3C,
CCNT2, MAP2, TMED7, COQ10B, RFC5, TUBB3, NRP1, SPINDOC, ANXA5, TRIB1, SPART, ELK4, ASXL1, SMARCA5, RNF145, TLE3, WBP2, TRAM2, MXD1, FGFR1, AUH, CD59, RAB23, NSD2, YBX3,
RNF150, PCDHGB4, CERS2, DUSP10, MFAP3L, ST8SIA5, ZIC5, CUL5, NT5E, CDC25A, DPT, ETNK1, DCUN1D4, USP48, NCDN, DDX47, SLC35A5, PIKFYVE, RERE, EPB41L2, CNOT6, SRSF1, LCLAT1, PAK2, UBE2G2,
KANSL3, GSE1, CACNB4, SLC35F6, L3MBTL3, MBNL1, KDSR, DCXR, PIK3C2A, KDM4B, WSB2, MSN, ZNF711, ZNF217, LNPEP, ZNF800, MBOAT2, LAMC1, TMEM123, NRAS, USP28, PPP1R12A, HIC2, RSU1, DBI,
DCK, PHAX, VAMP3, FBXL3, RSRC2, ST8SIA3, ITPRIPL2
